Organism: Macaca mulatta
Source: Gene Ontology annotations
Aspect: molecular function
Evidence codes: IEA electronic annotation

Genes annotated directly (1):
- DCTPP1 (dCTP pyrophosphatase 1): enables, IEA

GO term: pyrimidine deoxyribonucleotide binding
Binding to a pyrimidine deoxyribonucleotide, any compound consisting of a pyrimidine deoxyribonucleoside that is esterified with (ortho)phosphate or an oligophosphate at any hydroxyl group on the deoxyribose moiety.
Identifier: GO:0032556
Parent terms: is a pyrimidine nucleotide binding; is a carbohydrate derivative binding
